# LOVO

Organism: Homo sapiens
Source: Harmonizome dataset CCLE Cell Line Gene Expression Profiles
Set type: cell line
Association: gene-cell line associations by differential expression of gene across cell lines
Measurement: gene expression by microarray

A immortal human colon-derived cell line cell that has the characteristics: CEA-producing colon adenocarcinoma. Back up culture of ECA2739. Cell growth is slow. (Cell Line Ontology, CLO_0050632)

High expression (173):
KRT38, ASIC5, P2RY1, FBXO38, ABHD12B, LIN54, MTFMT, LGR5, INO80, PLBD1, COQ2, ATG3, HOXA13, CLPX, EPS8, TDO2, CCNG1, FAM3D, HMGCS2, PHB2, LOC100506797, REG4, CYP3A7, SPINK5, SMIM15,
CFTR, TRIM7, CYP2J2, NADK2, AKAP19, ETFA, GCNT3, RASL11A, SPINK7, FAM151A, ATF1, CPLANE1, TPT1, TRIM69, YARS2, GTF2A2, EEF1A1, KRT37, HNF4G, ATP10B, RPL22L1, C9orf85, RPL4, HNRNPA1, PLCD1,
DLEC1, IL7, HIBCH, NDUFS1, CABP1, CDK7, CCPG1, RPL28, TRABD2A, ALPG, HLA-F-AS1, SLC25A3, TMEM161B, FOXD2, ANKS6, CEP83, NDUFAF1, PRELID2, TMSB4Y, C1orf226, PCP4, IGFL2, ST6GAL2, SLCO1B3, EPHA1,
BTF3, MCCC2, SUGCT, CALB1, BMP4, ZWILCH, YTHDC2, HAND1, CIAO2A, DELE1, SHROOM3, HOXA11-AS, GFM2, PGGT1B, ZNF503-AS1, MNS1, MATR3, ATP12A, CSKMT, LOC100652770, UST, STRAP, SDHD, AHCYL2, TSPAN8,
DPP4, UQCRC2, RABGGTB, ZNF770, BTLA, DIO3OS, POC1B, EPB41L4A-AS1, TSFM, NPM1, SPINK6, HOTTIP, SPINK13, PMPCB, MYO1A, PPP1CC, TRIM31, ESCO2, OTUD4, PDC, SEMG1, SERPINB5, PFDN5, LPA, RPS16,
TUBGCP4, GCC2, VIPR1, INTS14, SCARNA17, CYSTM1, MT1M, ABHD11, DNAJC22, KIF16B, SLC7A7, SETD9, PTGR2, CD200, TSEN2, SNX13, C1orf87, IGLV9-49, B3GALT5-AS1, UQCRC1, CLIC5, IQGAP2, PPP3CA, KRR1, PTPRO,
DMRT2, COQ3, GIPC2, RNF141, HSD17B4, IL1R2, HNRNPH1, PRELID1, DGLUCY, NUDCD2, FLJ41757, GABPB1-IT1, RTKN2, SLC9A3-OT1, CEACAM8, PLA2G2A, SOWAHA, FCHO2, DTWD2, TRAPPC13, KLF5, GPBP1, CCNT1

Low expression (169):
CAPRIN1, BAG6, ZNF140, GNL1, KDR, SEMA3E, GBP5, REG3A, S100A12, LMAN1, ZNF235, MAP7D1, BPIFB1, CLDN9, WBP2, ZNF260, UBE2W, SLC2A2, ZNF222, KNOP1, ALPK3, RNF20, ZNF567, ANO5, TMEM175,
ZNF585A, TRIP12, TOX4, ZNF45, LINC00615, ZNF419, TBX22, DNAJC8, TOGARAM1, ZNF875, ASAP1-IT1, ZNF425, TAFA4, GHRLOS, ZNF211, ZNF416, ZNF566, ZNF226, ITIH5, ZNF234, VSIG1, ZNF264, HTR7, MSL3, LGALS1,
AKR1B1, MAGEB3, LOC100505774, SLC25A31, SLC6A3, LOC100506271, CDH26, BEST2, SERPINB4, SLC27A6, ST8SIA4, CDH22, WDR49, PCDHB17P, ZNF605, SMAP1, ZFAND3, OR2B6, PROX2, ZNF573, TMEM222, B3GAT3, CLDND1, ARSI, SHISA7,
MIR99AHG, PEDS1, MIR497HG, GPR55, HSF1, ARMCX3, BTF3L4, SPMIP5, C2orf76, NKIRAS2, NCF4, FAM217A, TBC1D5, CLASP2, MC1R, LOC100506498, GALNT2, COL6A3, ATP6V1G2, UBQLN3, ZNF548, PANX3, C10orf55, ZNF527, ZNF10,
PCDH8, ARC, LOC400940, VASN, RBMY3AP, B2M, KYAT1, LOC100507461, CAHM, ARHGAP9, ZNF84, B3GAT1, LOC100507642, YIPF1, ZNF551, GRINA, WDR87, KSR1, CUL7, RORC, DDX27, RTL8C, FABP7, EMC3, ABCF1,
LILRB2, CCDC190, FICD, LOC100506504, SGIP1, DRD5, PHYHD1, AGPAT1, MEF2D, HDGFL3, EPHA6, ZNF225, LTN1, CKM, MYLK3, KCNK3, KCNJ6, SCLT1, GPR84, NDRG4, ZNF500, TNKS2, ZNF354C, CLEC7A, IQCF3,
GPR107, PPP3R1, PCDHB15, ATP6V1E1, XKRX, ZNF221, TNNI3, MED20, SKIC2, CXCL6, TXNDC9, ZNF136, CFAP251, POFUT1, ZNF274, VPS9D1, YPEL5, SERINC3, SEL1L
